regulated exocytosis
Homo sapiens, Gene Ontology annotations

A process of exocytosis in which soluble proteins and other substances are initially stored in secretory vesicles for later release. It is found mainly in cells that are specialized for secreting products such as hormones, neurotransmitters, or digestive enzymes rapidly on demand.

Identifier: GO:0045055
Synonyms: regulated secretory pathway
Parent terms: is a exocytosis
Child terms with annotated genes: platelet degranulation (7); synaptic vesicle exocytosis (53); calcium-ion regulated exocytosis (34); leukocyte degranulation (35)
Aspect: biological process
Evidence codes: IBA biological aspect of ancestor; IDA direct assay; IEA electronic annotation; IMP mutant phenotype; ISS sequence or structural similarity; NAS non-traceable author statement; TAS traceable author statement

Genes annotated directly (17):
- MYH10 (myosin heavy chain 10): involved in, ISS; IEA
- SYNGR2 (synaptogyrin 2): involved in, ISS; IBA
- RAB10 (RAB10, member RAS oncogene family): involved in, IMP PMID:2732579
- MYH9 (myosin heavy chain 9): involved in, IMP PMID:2732579; ISS; IEA
- DNAJC5 (DnaJ heat shock protein family (Hsp40) member C5): involved in, TAS PMID:15217342
- SYNGR4 (synaptogyrin 4): involved in, IBA
- RAB31 (RAB31, member RAS oncogene family): involved in, IMP PMID:17189207
- CRHBP (corticotropin releasing hormone binding protein): involved in, IDA PMID:21624661
- A8MWL6: involved in, IBA
- RAB3A (RAB3A, member RAS oncogene family): involved in, IMP PMID:2732579
- STEAP2 (STEAP2 metalloreductase): involved in, IDA PMID:12095985
- TMED10 (transmembrane p24 trafficking protein 10): involved in, ISS; IEA
- RAB26 (RAB26, member RAS oncogene family): involved in, IMP PMID:20038531
- ABCA12 (ATP binding cassette subfamily A member 12): involved in, IMP (occurs in keratinocyte; has input glucosylceramide; occurs in outer epithelium; part of lipid transport) PMID:16007253
- RIMS1 (regulating synaptic membrane exocytosis 1): involved in, NAS PMID:11438518
- RAB11FIP1 (RAB11 family interacting protein 1): involved in, IBA
- RAB11FIP5 (RAB11 family interacting protein 5): involved in, ISS; IBA

Genes annotated directly: involved in, IEA (4):
- STX1A (syntaxin 1A)
- STXBP1 (syntaxin binding protein 1)
- STXBP2 (syntaxin binding protein 2)
- STXBP3 (syntaxin binding protein 3)

Genes annotated directly: involved in, ISS; IBA; IEA (5):
RAB11B, RAB11FIP2, SYNGR1, SYNGR3, TMEM79

Further genes annotated to more specific terms (94):
ABCC4, ANXA3, ARL8B, BTK, CADPS, CADPS2, CBL, CCL3, CDK5, CHGA, CLNK, CLTRN, CORO1A, CPLX1, CPLX2, CPLX3, CPLX4, DOC2A, DOC2B, EFR3A, EQTN, FCER1A, FCER1G, FCGR3A, GNAI1,
GNAQ, GPR15LG, GRP, HCK, IGHE, KIT, KLRF2, LYN, MILR1, MRGPRX2, NAPA, NKG7, NLRP5, NR4A3, ORAI1, OTOF, PCLO, PIK3CD, PIK3CG, PIP5K1C, PLEK, PPFIA3, PPP3CB, PRRT2, RAB44,
RASEF, RIMS2, RIMS3, RPH3A, RPH3AL, S100A13, SCIN, SCN11A, SDF4, SLC18A2, SNAP23, SNAP25, SNAP29, SNAP47, SNAPIN, SNCA, STX11, STX19, STX1B, STX2, SV2A, SYK, SYN2, SYNJ1, SYT1,
SYT11, SYT12, SYT13, SYT2, SYT4, SYT5, SYT6, SYT7, SYT8, SYT9, TPH1, TSPAN18, UNC13A, UNC13B, UNC13C, VAMP2, VAMP7, VAMP8, ZP4
